GO term: negative regulation of type B pancreatic cell proliferation
Species: Sus scrofa
Database: Gene Ontology annotations
Description: Any process that stops, prevents or reduces the frequency, rate or extent of type B pancreatic cell proliferation.
Identifier: GO:1904691
Synonyms: down regulation of pancreatic B cell proliferation; down regulation of pancreatic beta cell proliferation; down regulation of type B pancreatic cell proliferation; down-regulation of pancreatic B cell proliferation; down-regulation of pancreatic beta cell proliferation; down-regulation of type B pancreatic cell proliferation
Parent terms: is a negative regulation of epithelial cell proliferation; is a regulation of type B pancreatic cell proliferation
Regulates: negatively regulates type B pancreatic cell proliferation
Aspect: biological process
Evidence codes: IEA electronic annotation

Genes annotated directly (1):
- NUPR1 (nuclear protein 1, transcriptional regulator): involved in, IEA
